Organism: Homo sapiens
Source: Enrichr library Orphanet Augmented 2021
Set type: genes associated with a disease
Resource: http://www.orphadata.org/

Genes (101):
- EML3 (EMAP like 3)
- PNPLA6 (patatin like domain 6, lysophospholipase)
- ARHGDIA (Rho GDP dissociation inhibitor alpha)
- ZFTRAF1 (zinc finger TRAF-type and ring finger containing 1)
- SSBP4 (single stranded DNA binding protein 4)
- GNB2 (G protein subunit beta 2)
- CIC (capicua transcriptional repressor)
- LZTR1 (leucine zipper like post translational regulator 1)
- FAAP100 (FA core complex associated protein 100)
- SELENOO (selenoprotein O)
- ATG2A (autophagy related 2A)
- FLYWCH1 (FLYWCH-type zinc finger 1)
- NCLN (nicalin)
- ABHD16B (abhydrolase domain containing 16B)
- PLEKHM2 (pleckstrin homology and RUN domain containing M2)
- SBNO2 (strawberry notch homolog 2)
- PFKL (phosphofructokinase, liver type)
- TEKTIP1 (tektin bundle interacting protein 1)
- WDR24 (WD repeat domain 24)
- FZR1 (fizzy and cell division cycle 20 related 1)
- MIB2 (MIB E3 ubiquitin protein ligase 2)
- TEPSIN (TEPSIN adaptor related protein complex 4 accessory protein)
- TAF1C (TATA-box binding protein associated factor, RNA polymerase I subunit C)
- PIP5K1C (phosphatidylinositol-4-phosphate 5-kinase type 1 gamma)
- ABHD17A (abhydrolase domain containing 17A, depalmitoylase)
- DNM2 (dynamin 2)
- FBXW5 (F-box and WD repeat domain containing 5)
- HDAC10 (histone deacetylase 10)
- VPS9D1 (VPS9 domain containing 1)
- PCNX3 (pecanex 3)
- ARFGAP1 (ARF GTPase activating protein 1)
- POLRMT (RNA polymerase mitochondrial)
- PRKCSH (PRKCSH beta subunit of glucosidase II)
- OGFR (opioid growth factor receptor)
- UPF1 (UPF1 RNA helicase and ATPase)
- ZC3H3 (zinc finger CCCH-type containing 3)
- ZBTB17 (zinc finger and BTB domain containing 17)
- SDF4 (stromal cell derived factor 4)
- GPAA1 (glycosylphosphatidylinositol anchor attachment 1)
- ZNF316 (zinc finger protein 316)
- ANAPC2 (anaphase promoting complex subunit 2)
- ZNF598 (zinc finger protein 598, E3 ubiquitin ligase)
- UBALD1 (UBA like domain containing 1)
- AP5Z1 (adaptor related protein complex 5 subunit zeta 1)
- CAPN15 (calpain 15)
- MAP3K11 (mitogen-activated protein kinase kinase kinase 11)
- PHRF1 (PHD and ring finger domains 1)
- NELFB (negative elongation factor complex member B)
- TP53I13 (tumor protein p53 inducible protein 13)
- MFSD12 (major facilitator superfamily domain containing 12)
- MAN2C1 (mannosidase alpha class 2C member 1)
- TELO2 (telomere maintenance 2)
- SPPL2B (signal peptide peptidase like 2B)
- ACAP3 (ArfGAP with coiled-coil, ankyrin repeat and PH domains 3)
- PTPN23 (protein tyrosine phosphatase non-receptor type 23)
- E4F1 (E4F transcription factor 1)
- PIGQ (phosphatidylinositol glycan anchor biosynthesis class Q)
- PGAP6 (post-GPI attachment to proteins 6)
- STARD3 (StAR related lipid transfer domain containing 3)
- SPNS1 (SPNS lysolipid transporter 1, lysophospholipid)
- TRMT2A (tRNA methyltransferase 2A)
- TMEM259 (transmembrane protein 259)
- SBF1 (SET binding factor 1)
- AMDHD2 (amidohydrolase domain containing 2)
- DGKQ (diacylglycerol kinase theta)
- GAK (cyclin G associated kinase)
- GLI4 (GLI family zinc finger 4)
- NDOR1 (NADPH dependent diflavin oxidoreductase 1)
- SCRIB (scribble planar cell polarity protein)
- RFNG (RFNG O-fucosylpeptide 3-beta-N-acetylglucosaminyltransferase)
- EDC4 (enhancer of mRNA decapping 4)
- SLC75A1 (solute carrier family 75 member 1)
- HGS (hepatocyte growth factor-regulated tyrosine kinase substrate)
- INPPL1 (inositol polyphosphate phosphatase like 1)
- ATP13A1 (ATPase 13A1)
- RHOT2 (ras homolog family member T2)
- CSNK1D (casein kinase 1 delta)
- PPP6R2 (protein phosphatase 6 regulatory subunit 2)
- STK11IP (serine/threonine kinase 11 interacting protein)
- PPP1R12C (protein phosphatase 1 regulatory subunit 12C)
- LMF2 (lipase maturation factor 2)
- SCYL1 (SCY1 like pseudokinase 1)
- CLASRP (CLK4 associating serine/arginine rich protein)
- INTS1 (integrator complex subunit 1)
- BRAT1 (BRCA1 associated ATM activator 1)
- TUBGCP6 (tubulin gamma complex component 6)
- TSC22D4 (TSC22 domain family member 4)
- SNRNP70 (small nuclear ribonucleoprotein U1 subunit 70)
- KIFC2 (kinesin family member C2)
- WDR81 (WD repeat domain 81)
- CPSF1 (cleavage and polyadenylation specific factor 1)
- SLC38A10 (solute carrier family 38 member 10)
- REXO1 (RNA exonuclease 1 homolog)
- CLCN7 (Cl-/H+ antiporter 7)
- HSF1 (heat shock transcription factor 1)
- PPP6R1 (protein phosphatase 6 regulatory subunit 1)
- ZDHHC8 (zDHHC palmitoyltransferase 8)
- IDUA (alpha-L-iduronidase)
- MROH1 (maestro heat like repeat family member 1)
- MAP1S (microtubule associated protein 1S)
- CSNK1G2 (casein kinase 1 gamma 2)

Gene list: Albers Schonberg osteopetrosis ORPHA:53
